# prostaglandin F receptor activity

Organism: Gallus gallus
Source: Gene Ontology annotations
Aspect: molecular function
Evidence codes: IEA electronic annotation

Combining with prostaglandin F (PGF (2-alpha)) to initiate a change in cell activity.

Genes annotated directly (1):
- PTGFR (prostaglandin F receptor): enables, IEA

Identifier: GO:0004958
Synonyms: PGF(2-alpha) receptor activity
Parent terms: is a prostaglandin receptor activity
